# Trigonocephaly

Organism: Homo sapiens
Source: Enrichr library DisGeNET
Set type: genes associated with a disease
Resource: https://www.disgenet.org

Genes (33):
ACTB ACTG1 ALX4 ASXL1 BBS9 BMP2 C2CD3 CD96 CHD4 DPH1 EFNB1 EFTUD2 ERF EZH2 FGFR1 FGFR2 FLCN FREM1 GLI3 IFT122 KLHL7 MSX2 NELL1 PDHX PTCH1
RB1 SLC6A9 SMAD6 TCF12 TWIST1 WDR35 ZIC1 ZIC2
